# Hemeralopia familial

Organism: Homo sapiens
Source: Enrichr library Rare Diseases AutoRIF Gene Lists
Set type: genes associated with a disease
Resource: https://amp.pharm.mssm.edu/geneshot/

Genes (115):
ABCA4, ABO, AFP, AGA, AIPL1, ALMS1, ANG, ARC, ATP1A2, BAD, C2, C3, CA2, CABP4, CACNA1A, CACNA1F, CAPS, CAPS2, CAV1, CAV2, CDH23, CEP290, CFP, CHIA, CHM,
CIC, CLRN1, CNGA3, CNGB3, CRB1, CRX, CTNS, DPT, ERG, FOXC1, FZD4, G6PD, GAL, GAN, GJB2, GNAT1, GNAT2, GPI, GPR179, GRK1, GRM6, GUCA1A, GUCY2D, HBA1, HLA-B,
HP, IMPDH1, INS, KCNV2, KIT, KY, LCA5, LRAT, LRP5, MAL, MAOA, MAOB, MBTPS2, MFSD8, MTHFR, MYO7A, NDP, NF1, NLRP3, NMNAT1, NR2E3, NRL, NUCLEOLIN, NYX, OPA1,
OPA3, OPN1LW, OPN1MW, OTC, PAX6, PCDH15, PDE6B, PDE6C, PDZD7, PIP, POLE, PRKN, PRPF31, PRPH, PRPS1, RDH12, RDH5, REN, RHO, RIOX2, RP2, RPE, RPE65, RPGR, RPGRIP1,
SAG, SEMA4A, SLC26A4, SRI, TES, TG, TNF, TRIO, TRPM1, TULP1, USH1C, USH1G, USH2A, VEGFA, WFS1
